Kinase: NEK4 (NIMA related kinase 4)
Species: Homo sapiens
Database: KEA3, ARCHS4.coexp library
Content: genes co-expressed with the kinase across public RNA-seq samples

Co-expressed genes (300):
FAM170A, PCYT1B, CEP192, LIMS1, MAP3K7CL, SCFD2, MLH3, TUBB1, GPR88, NUP155, CNOT1, CLEC1B, DCDC1, FRMD3, PPIAP25, GNB5, VN1R64P, PRAMEF34P, SCGB1C2, OR2T3, E2F6P4, POLQ, MBD5, BLOC1S6, TICRR,
PTCRA, INTU, PF4V1, VCL, ATP9B, KRT8P46, TCF20, LRBA, SLMAP, TRIM40, SLFN14, ARHGAP6, HNRNPU, GP1BB, RNF169, NAT8B, TREML1, ZBTB46, CD226, PPBP, ZNF367, ERBIN, LIMS3, MIPOL1, WHAMMP3,
H2BC4, MCUR1, KIF2A, BRWD1, CKAP5, MINDY1, KMT2C, TMEM40, IGF2BP3, RNF11, CALHM4, ZBTB37, MEIOC, RGS6, AGBL5, SCLT1, WDFY3, H2AC6, PLCG2, ZNF562, CHD8, H2AC1, SMIM5, TBCK, LARP7P3,
SCGB1C1, UBR5, B4GALNT2, TRIM58, NT5C3A, PTGS1, MARCHF2, TEX9, PRKAR1A, SLC25A1P1, GP6, SAV1, GLYATL1P1, CDC14B, CAPRIN1, DRC7, KIAA1328, TRAPPC3L, ALG1L1P, VPS13B, NCK2, CCDC175, NSD1, AQP10, RGS10,
BIRC6, XK, GP1BA, TP53TG3D, PHF7, MAX, RIMBP3, TNPO1, H2BC5, DNAJC10, QSER1, FANK1, RAB27B, TUBA8, RPL23AP7, GTF2I, MTRNR2L11, ALMS1, RABGAP1L, PTK2, PDHA2, PIP4P2, USP33, H3C10, PLLP,
KIF28P, FAM81B, STK33, TKTL2, XPO1, PLAAT1, CPNE5, EFHC2, GP5, MTRNR2L6, POLR1A, EGF, GP9, BBOF1, NCBP2L, TMPO, RUFY1, ACRBP, H2BC11, ARHGAP18, BOD1L2, OR10G9, NT5M, TRIP12, MTRNR2L8,
OR2B6, CFAP161, SH3PXD2B, GRID2, GLRA4, OR5M7P, ARMC3, MTPN, NSD2, DMWD, MFAP3L, MBTD1, BMP6, SNN, MCHR1, GFI1B, MIR1199, BPIFB3, HACD4, KRT8P13, FAXDC2, ANKRD7, VPS13A, RPAP2, KRT8P37,
RAD21L1, GPR55, PPM1A, URB1, PPBPP2, GSTA6P, DDX11L9, REXO1L6P, ITGA2B, MTMR12, POTEB, MTRNR2L1, SMOX, OR4M2, ENKUR, ITGB3, ALOX12, VSIG2, WDR87, PRUNE1, ELOVL7, SPDYC, PLA2G12A, RIF1, ENDOD1,
PCGF5, PCM1, SFT2D2, GRAP2, SH3BGRL2, NCOA4, FEN1P1, MFSD2B, UBN2, SSX2IP, PGRMC1, ARHGEF12, MMD, DAPP1, ICAM5, CAPN10, CXCR2P1, SELP, VWA8, ANO6, AHCTF1, MTRNR2L12, HUWE1, DDX11L10, YEATS2,
XRCC2, TMEM91, RRM2P3, H1-6, WHAMMP2, LGALSL, PPM1L, ZNF185, HDGFL1, IPO5, CMTM5, METTL21EP, SMG1, METTL2B, LGALS12, TAOK1, FER, PANK3, SUPT16H, OPA1, CPSF2, SBSPON, ESAM, MTRNR2L10, MTOR,
EIF4G3, HOMER2, GGTA1P, OR2T34, H2BC21, CABP5, TTC7B, DDX11L1, SPX, BEND2, DDX11L2, CLMN, PCSK6, PDE5A, MED13, TSPAN33, DYNC2H1, ZNF542P, KCTD20, GOLGA6L4, GASK1A, ACACA, RGS18, LY6G6F, MGA,
SLC24A3, DCLRE1A, ACTR3B, ZNF24, DHX9, PF4, PRR14L, RMND5A, CAVIN2, MDN1, F13A1, CTDSPL, ZNF445, TLR5, H4C8, PRKDC, GCOM1, LARP1B, PTP4A2P2, DICER1, RSU1, PRKAR2B, OPN4, SALL4P5, GUCY1B1
